Organism: Homo sapiens
Source: Enrichr library ARCHS4 IDG Coexp
Set type: genes whose expression correlates most with the named gene across public RNA-seq samples
Resource: http://amp.pharm.mssm.edu/archs4

Genes (299):
APC2, RP5-1187M17.10, RIMS4, NDRG2, HPCA, DLGAP1, SLC17A7, CHN1, STX1B, VAMP2, CAMK2B, TMEM178A, SYNGR3, CPLX1, CLIP3, APBB1, TTC9B, ADORA1, CAMKK2, SV2A, SYT1, ENO2, PPFIA3, PCSK1N, AGAP3,
TSPAN7, AK5, ARNT2, VSNL1, UNC13A, YWHAH, TSPYL4, TAFA5, SRRM3, MAP1A, PALM, CORO2B, IGSF8, PRKCG, CADM3, JPH4, PPP2R5B, ATP6V1G2, GALNT17, CALM1, GDI1, STX1A, SNPH, SRCIN1, CRACDL,
TMEM151A, FAM163B, CELF3, PRKAR1B, DIRAS1, FBXO41, SYP, B3GAT1, CRTC1, GNAO1, RNF112, SYNGR1, FAM219A, APLP1, KCNJ9, SPRYD3, PIANP, RAB11FIP4, KIFC2, NAPB, CNTNAP1, BRSK1, ELAVL3, VXN, KCNA1,
ATP1B2, OLFM1, CLSTN1, CDH22, MTURN, SYT11, STXBP1, NCDN, SPTAN1, RUNDC3A, PSD, SLC12A5, CCDC78, RAP1GAP, ATP2B3, ADAM11, PPP2R2C, PAQR6, IQSEC2, MTSS2, CPLX2, SHC3, DNAJB2, SPTBN4, TPPP3,
ATP6V0A1, TLE5, RIMS3, NDRG4, GABRD, GRIN1, ABCA2, ADGRB2, LYNX1, TOM1L2, DUSP8, FAIM2, CFAP90, GOLGA7B, SNCB, DDN, ADGRL1, ABR, KCNJ4, GPRC5B, RBFOX1, ARHGDIG, CASKIN1, NXPH3, SULT4A1,
PRKCZ, STMN3, BAALC, LRRC10B, CABP1, SV2B, CTNND2, PCDHGC5, RTN1, PIP5K1C, PDZD4, MGAT5B, RTN3, CCK, KLC1, DLGAP3, PSD2, KIF1A, DIRAS2, GRIN2C, PTGDS, KIAA0513, CALM3, ATP6V0E2, SEPTIN3,
RAPGEF4, NYAP1, AGAP2, PI4KA, HAPLN4, VSTM2L, PITPNM3, CADM4, CA11, CEND1, THRA, LRRC46, ARHGEF4, PHF24, DCTN1, OMG, SCAMP5, MAPK8IP1, B4GAT1, RAB3A, MAP3K10, HCN2, APBA2, PNMA3, LGI3,
PNMA8B, KCNQ2, CFAP73, NGEF, DNM1, TMEM130, UNC5A, LY6H, SNAP91, FOXJ1, CHRM1, TMEM151B, RBFOX3, LMTK3, MAP1LC3A, ASPNAT, CHD5, TPPP, SEZ6L2, BAIAP3, DNAJC6, CTXN1, EPB41L1, MAG, NISCH,
PACSIN1, IQSEC1, PRRT1, ENHO, ARHGEF25, DLG4, DTX3, KCNA2, ATP1A3, SLC8A2, GAS7, NACAD, MAPT, SPEF1, ASTN1, WBP2, DNAI2, BAIAP2, KLC2, ERICH3, TTBK1, KCNC3, SNAP25, KIF3C, RSPH1,
SCN2B, SEPTIN4, PPFIA4, SLC25A23, NRXN2, GABBR1, SLC6A17, CAMK2A, SYN2, HSPA12A, LRRC4B, GRM4, JPH3, GABRA6, NRGN, KCNS1, PKD1, CAPS, PIP4K2B, RAB6B, CHST1, PLEKHB1, WDR38, KCNH3, CALY,
PRRT2, BSN, OPCML, SLC22A17, CCDC17, SLC6A7, NPTXR, KCNT1, LMTK1, NGB, HPCAL4, ANKRD24, LRTM2, SMIM10L2A, CLSTN3, TEF, IDS, CDK5R2, KIF5A, DENND6B, TMEM59L, BRSK2, ADCY1, MT-ND3, ATP2B2,
SPARCL1, SCN1B, PHYHIP, MAPK8IP2, MCF2L, SOHLH1, RASGRF1, IQSEC3, SYN1, CIMIP1, MAPK8IP3, CERS1, SH3GL2, MAPRE3, RPH3A, FAM168A, FAM131B, TUBB4A, NCS1, KIF5C, NDFIP1, LRRC4, REEP2, SEPTIN5

Set: GPR162 IDG GPCR ARCHS4 coexpression
